# t-UTP complex

Organism: Homo sapiens
Source: miEAA, miRPathDB GO Cellular component mature

microRNAs (1):
hsa-miR-766-3p
